# Leukemia Lymphoid

Organism: Homo sapiens
Source: miEAA, miRWalk Diseases mature

microRNAs (15):
- hsa-miR-15a-5p
- hsa-miR-424-5p
- hsa-miR-181b-5p
- hsa-miR-107
- hsa-miR-16-5p
- hsa-miR-29b-3p
- hsa-miR-34a-5p
- hsa-miR-106b-5p
- hsa-miR-221-3p
- hsa-miR-34b-3p
- hsa-miR-128-2-5p
- hsa-miR-181a-5p
- hsa-miR-320a-3p
- hsa-miR-128-3p
- hsa-miR-34c-5p
